Organism: Homo sapiens
Source: Harmonizome dataset HPO Gene-Disease Associations
Set type: phenotype
Association: gene-phenotype associations by mapping disease genes to disease phenotypes
Measurement: association by data aggregation

Genes (11):
- COL2A1 (collagen type II alpha 1 chain)
- B3GALT6 (beta-1,3-galactosyltransferase 6)
- DDR2 (discoidin domain receptor tyrosine kinase 2)
- MMP13 (matrix metallopeptidase 13)
- PCYT1A (phosphate cytidylyltransferase 1A, choline)
- INPPL1 (inositol polyphosphate phosphatase like 1)
- SLC35D1 (solute carrier family 35 member D1)
- MATN3 (matrilin 3)
- COL11A1 (collagen type XI alpha 1 chain)
- ADA (adenosine deaminase)
- IHH (Indian hedgehog signaling molecule)

Set: cupped ribs
Wide, concave rib end. (Human Phenotype Ontology, HP_0000887)
Link: http://compbio.charite.de/hpoweb/showterm?id=HP:0000887
